Organism: Gallus gallus
Source: Gene Ontology annotations
Aspect: biological process
Evidence codes: IBA biological aspect of ancestor; IDA direct assay; IEA electronic annotation

Genes annotated directly (2):
- SASH3 (SAM and SH3 domain containing 3): involved in, IBA
- CATH1 (cathelicidin 1): involved in, IDA PMID:24491488

Genes annotated directly: involved in, IEA (5):
- AKIRIN2 (akirin 2)
- FADD (Fas associated via death domain)
- IL6ST (interleukin 6 signal transducer)
- SIRT1 (sirtuin 1)
- SKAP1 (src kinase associated phosphoprotein 1)

Further genes annotated to more specific terms (40):
- TFRC (transferrin receptor)
- PRKCQ (protein kinase C theta)
- CD226 (CD226 molecule)
- CD1G (CD1G molecule)
- CARD9 (caspase recruitment domain family member 9)
- IL18R1 (interleukin 18 receptor 1)
- IL1RL2 (interleukin 1 receptor like 2)
- HSPD1 (heat shock protein family D (Hsp60) member 1)
- HMCES (5-hydroxymethylcytosine binding, ES cell specific)
- TBX21 (T-box transcription factor 21)
- B2M (beta-2-microglobulin)
- PAXIP1 (PAX interacting protein 1)
- MSH2 (mutS homolog 2)
- SHLD2 (shieldin complex subunit 2)
- NFKBIZ (NFKB inhibitor zeta)
- CD4 (CD4 molecule)
- YWHAG (tyrosine 3-monooxygenase/tryptophan 5-monooxygenase activation protein gamma)
- FBXO38 (F-box protein 38)
- PCASP1 (paracaspase 1)
- RSAD2 (radical S-adenosyl methionine domain containing 2)
- IL12A (interleukin 12A)
- TRAF6 (TNF receptor associated factor 6)
- TP53BP1 (tumor protein p53 binding protein 1)
- EP300 (E1A binding protein p300)
- CD1F (CD1F molecule)
- CLCF1 (cardiotrophin-like cytokine factor 1)
- RIF1 (replication timing regulatory factor 1)
- PPP1R36 (protein phosphatase 1 regulatory subunit 36)
- PRKCZ (protein kinase C zeta)
- CD81 (CD81 molecule)
- IL12B (interleukin 12B)
- PLA2G4A (phospholipase A2 group IVA)
- DENND1B (DENN domain containing 1B)
- SHLD3 (shieldin complex subunit 3)
- ARID5A (AT rich interactive domain 5A (MRF1-like))
- TRAF2 (TNF receptor associated factor 2)
- KLHL22 (kelch like family member 22)
- OPA1 (OPA1, mitochondrial dynamin like GTPase)
- PMS2 (PMS1 homolog 2, mismatch repair system component)
- BRD2 (bromodomain containing 2)

GO term: positive regulation of adaptive immune response
Any process that activates or increases the frequency, rate, or extent of an adaptive immune response.
Identifier: GO:0002821
Synonyms: up regulation of adaptive immune response; up-regulation of adaptive immune response; upregulation of adaptive immune response
Parent terms: is a regulation of adaptive immune response; is a positive regulation of immune response
Regulates: positively regulates adaptive immune response
Child terms with annotated genes: positive regulation of adaptive immune response based on somatic recombination of immune receptors built from immunoglobulin superfamily domains (41); positive regulation of adaptive immune memory response (1)
